PMC3371315-NIHMS350140-supplement-10.xls-MCF7-T47D-SK-453 Down SK-453 xl-Supplementary Table 3 ER-negative FOXA1 Signature Genes Decreased Only In MB-453 And SKBR3 Cells With Knockdown Of FOXA1
Homo sapiens, Enrichr library Rummagene signatures

Study: PMC3371315
Set type: gene sets mined from supplementary tables of open-access papers
Resource: https://rummagene.com/

Labelled down (173):
AARS1, ACLY, ACSL3, AJUBA, ANKS6, ARHGAP35, ARPC4, ATAD3A, ATAD3B, ATAD3C, ATXN2L, BDP1, BMF, BRD2, BTN2A1, BTN2A2, BTN2A3P, CAB39L, CAMK2D, CAMK2G, CDK9, CMTR1, COL9A2, COPA, CYP51A1,
DCAF5, DCAF6, DDX42, DHCR24, DHRS13, DIXDC1, DUSP22, EIF2AK2, EIF2B5, EIF3A, ELAPOR2, ELMO2, EPS8L2, EXD2, FAAP100, FAM131A, FAM50A, FAM53C, FBN2, FOXA1, FYTTD1, GAPVD1, GART, GASK1B, GDPD5,
GNA12, GRINA, GSDMD, GSPT1, HNRNPC, HNRNPCL1, HNRNPCL2, HNRNPCL4, HNRNPK, HSP90AA1, HSP90AA4P, HSPD1, IL1R1, KLC1, LAPTM4B, LARGE2, LARP1, LNX2, LPCAT1, LRIG2, LRRC73, LTA4H, MACO1, MAPK1, MARK4,
MBOAT2, MED29, MIDN, MPC2, MRM2, MTHFD1L, MYD88, N4BP1, NAGPA, NPR3, NSMF, NTMT1, PCCB, PCYT1A, PEX5, PHF20L1, PLCB1, PLEKHF1, PNPT1, PPP4R1, PRR15, PSEN1, PTGR1, PTPN13, PVR,
PWP2, RAB5C, RAB7A, RAC2, RBM11, RBM25, RHOT2, RNF213, RUNDC1, SAMHD1, SCAMP3, SEC22C, SEC24D, SENP2, SETD5, SGTA, SHARPIN, SHISA5, SLC16A10, SLC1A5, SLC37A3, SLC7A11, SMAD7, SNURF, SNX25,
STAG2, STARD3, STAT1, STX18, SURF6, SYNGR2, TADA2B, TBL2, TGFB3, THTPA, TIMM44, TJP2, TMEM39B, TMEM8B, TNS3, TOB2, TOR1AIP1, TP53INP2, TRAF4, TRIM25, TRPV6, TTI2, TUBB2A, TXNRD2, UAP1L1,
UBE2Q1, UBL4A, UNC119, UNC45A, USP10, USP48, VASP, VCP, VWA8, WDR55, WIPF2, YBX1, ZC3H11A, ZC3H11B, ZFP64, ZMYM2, ZNF365, ZNF410, ZNF507, ZNF711, ZNF787, ZNF827, ZNRF1
